iron ion binding
Homo sapiens, Gene Ontology annotations

Binding to an iron (Fe) ion.

Identifier: GO:0005506
Synonyms: iron binding
Parent terms: is a transition metal ion binding
Child terms with annotated genes: ferrous iron binding (25); ferric iron binding (10)
Aspect: molecular function
Evidence codes: EXP inferred from experiment; IBA biological aspect of ancestor; IDA direct assay; IEA electronic annotation; IMP mutant phenotype; ISS sequence or structural similarity; TAS traceable author statement

Genes annotated directly (34):
- ETHE1 (ETHE1 persulfide dioxygenase): enables, IDA PMID:23144459
- ALOX15B (arachidonate 15-lipoxygenase type B): enables, IDA PMID:24497644; IEA
- AOX1 (aldehyde oxidase 1): enables, IDA PMID:26322824; IDA PMID:26842593; IEA
- NFU1 (NFU1 iron-sulfur cluster scaffold): enables, IDA PMID:12886008; IEA
- ACO2 (aconitase 2): enables, IDA PMID:9630632; TAS PMID:9630632
- LTF (lactotransferrin): enables, IDA PMID:12037568; IEA
- PHF8 (PHD finger protein 8): enables, IDA PMID:20023638; IEA
- ALKBH8 (alkB homolog 8, tRNA methyltransferase): enables, ISS; IEA
- ADO (2-aminoethanethiol dioxygenase): enables, IDA PMID:34508780; ISS; IEA
- KDM7A (lysine demethylase 7A): enables, IDA PMID:20023638; TAS PMID:20194436; IEA
- ISCU (iron-sulfur cluster assembly enzyme): enables, TAS PMID:11060020; IEA
- FBXL5 (F-box and leucine rich repeat protein 5): enables, IDA PMID:19762596; IDA PMID:19762597
- DOHH (deoxyhypusine hydroxylase): enables, IMP PMID:16533814; IMP PMID:19706422; IDA PMID:25865244
- AGMO (alkylglycerol monooxygenase): enables, IMP PMID:20643956
- TET1 (tet methylcytosine dioxygenase 1): enables, IDA PMID:19372391
- KDM3A (lysine demethylase 3A): enables, IMP PMID:16603237
- TYW5 (tRNA-yW synthesizing protein 5): enables, IDA PMID:20972222
- PHF2 (PHD finger protein 2): enables, IDA PMID:21167174; IEA
- PLOD3 (procollagen-lysine,2-oxoglutarate 5-dioxygenase 3): enables, EXP PMID:30089812; IEA
- CYP3A4 (cytochrome P450 family 3 subfamily A member 4): enables, IDA PMID:15256616; IEA
- FTL (ferritin light chain): enables, IDA PMID:19923220; IDA PMID:20159981; TAS PMID:7493028
- MELTF (melanotransferrin): enables, TAS PMID:2419904; IMP PMID:7556058
- CYP2R1 (cytochrome P450 family 2 subfamily R member 1): enables, IDA PMID:18511070; IEA
- LCN2 (lipocalin 2): enables, IDA PMID:27780864; ISS; IEA
- ALOX15 (arachidonate 15-lipoxygenase): enables, IEA; ISS
- PPP1CA (protein phosphatase 1 catalytic subunit alpha): enables, IDA PMID:30403291
- JMJD6 (jumonji domain containing 6, arginine demethylase and lysine hydroxylase): enables, IDA PMID:20679243
- ALOX5 (arachidonate 5-lipoxygenase): enables, IDA PMID:21233389; IEA
- FTH1 (ferritin heavy chain 1): enables, TAS PMID:3020541
- FDX1 (ferredoxin 1): enables, TAS PMID:2969697
- RIOX1 (ribosomal oxygenase 1): enables, ISS; IEA
- FTMT (ferritin mitochondrial): enables, IDA PMID:15201052
- SCD (stearoyl-CoA desaturase): enables, IDA PMID:18765284; IBA
- CIAPIN1 (cytokine induced apoptosis inhibitor 1): enables, EXP PMID:21700214

Genes annotated directly: enables, IEA (100):
CYP2C9, CYP7A1, TMLHE, TPH1, CYP1B1, CYP26A1, CYP7B1, CYP2G1P, ALOX12B, CYP39A1, OGFOD2, P4HA3, TBXAS1, CYP19A1, CYP1A1, ADI1, CALR, CYP11B2, OGFOD1, PLOD2, CYP2E1, CYP4F3, P4HA1, SC5D, CYP4F8,
CYP26C1, CDO1, P4HTM, TH, CYP4F12, CYP21A2, PAH, CYP2D6, P4HA2, HAAO, EGLN2, CYP3A43, OGFOD3, CYP27A1, CYP4A11, CYP26B1, HBA1, CYP4F11, CYP2C19, CYP11B1, EGLN1, PLOD1, CYP2D7, CYP1A2, CYP2B6,
CYP8B1, CYP24A1, CYP27B1, BBOX1, CYP2W1, XDH, CYP3A5, CYGB, CYP4Z1, CYP3A7, EGLN3, P3H1, TPH2, CYP4Z2P, CYP2S1, CYP4V2, CYP2A7, ALOX12, P3H2, PTGIS, CYP4F22, CYP27C1, HBQ1, TF, CYP17A1,
CYP11A1, MSMO1, CYP2C18, CYP51A1, CH25H, CYP2C8, FAXDC2, CYP46A1, PPEF1, FECH, CYP2A6, PPEF2, CYP4F2, CYP2A13, CYP4X1, HBZ, MIOX, CYP20A1, CYP2J2, CYP2U1, CYP4B1, ALOXE3, CYP2F1, CYP4A22, P3H3

Genes annotated directly: enables, IBA (5):
- DPH3 (diphthamide biosynthesis 3)
- ABCE1 (ATP binding cassette subfamily E member 1)
- ISCA2 (iron-sulfur cluster assembly 2)
- DPH3P1 (diphthamide biosynthesis 3 pseudogene 1)
- SCD5 (stearoyl-CoA desaturase 5)

Further genes annotated to more specific terms (14):
- RRM2 (ribonucleotide reductase regulatory subunit M2)
- SNCA (synuclein alpha)
- FTH1P19 (ferritin heavy chain 1 pseudogene 19)
- ALKBH2 (alkB homolog 2, alpha-ketoglutarate dependent dioxygenase)
- FTHL17 (ferritin heavy chain like 17)
- ALKBH3 (alkB homolog 3, alpha-ketoglutarate dependent dioxygenase)
- ACP5 (acid phosphatase 5, tartrate resistant)
- TET2 (tet methylcytosine dioxygenase 2)
- HIF1AN (hypoxia inducible factor 1 subunit alpha inhibitor)
- FXN (frataxin)
- PHYH (phytanoyl-CoA 2-hydroxylase)
- ALKBH1 (alkB homolog 1, histone H2A dioxygenase)
- FTO (FTO alpha-ketoglutarate dependent dioxygenase)
- DNAJC24 (DnaJ heat shock protein family (Hsp40) member C24)
